thiamine transport
Macaca mulatta, Gene Ontology annotations

The directed movement of thiamine into, out of or within a cell, or between cells, by means of some agent such as a transporter or pore. Thiamine is vitamin B1, a water soluble vitamin present in fresh vegetables and meats, especially liver.

Identifier: GO:0015888
Synonyms: thiamin transport; vitamin B1 transport
Parent terms: is a vitamin transport; is a nitrogen compound transport; is a sulfur compound transport
Child terms with annotated genes: thiamine transmembrane transport (6)
Aspect: biological process
Evidence codes: IBA biological aspect of ancestor; IEA electronic annotation

Genes annotated directly (5):
- SLC35F3 (solute carrier family 35 member F3): involved in, IBA; IEA
- SLC19A2 (solute carrier family 19 member 2): involved in, IBA; IEA
- SLC19A3 (solute carrier family 19 member 3): involved in, IEA
- SLCO5A1 (solute carrier organic anion transporter family member 5A1): involved in, IEA
- SLC22A1 (solute carrier family 22 member 1): involved in, IEA

Further genes annotated to more specific terms (3):
SLC44A4 SLC25A19 SLC22A2
